Organism: Rattus norvegicus
Source: miEAA, GO Annotations indirect mature

microRNAs (6):
rno-miR-1-3p, rno-miR-146a-5p, rno-miR-182, rno-miR-200a-3p, rno-miR-351-3p, rno-miR-96-5p

microRNA set: bone remodeling (GO:0046849)
